# GO0006659 phosphatidylserine biosynthetic process

Organism: Mus musculus
Source: miEAA, miRWalk GO mature

microRNAs (1):
mmu-miR-15a-5p
